microRNA set: Aqp4
Species: Rattus norvegicus
Database: miEAA, miRTarBase mature

microRNAs (6):
- rno-miR-100-5p
- rno-miR-223-3p
- rno-miR-30a-3p
- rno-miR-383-5p
- rno-miR-99a-5p
- rno-miR-99b-5p
